# peptidase activity

Organism: Danio rerio
Source: ZFIN single-gene phenotypes, by affected structure or process
Aspect: molecular function

Catalysis of the hydrolysis of a peptide bond. A peptide bond is a covalent bond formed when the carbon atom from the carboxyl group of one amino acid shares electrons with the nitrogen atom from the amino group of a second amino acid.

Genes whose perturbation gives this phenotype (2):
- ptf1a (pancreas associated transcription factor 1a): (disrupted) WT + MO1-ptf1a ZDB-PUB-081217-10
- vps51 (VPS51 subunit of GARP complex): (disrupted) vps51<p9emcf/p9emcf> ZDB-PUB-081217-10

Further genes annotated to more specific terms (12):
spint1a rb1 atxn7 pycard mmp25b cenph caiap gnptab adtrp1 gbp4 metap2b vps11

Identifier: GO:0008233
Synonyms: hydrolase, acting on peptide bonds; peptide hydrolase activity; protease activity
Parent terms: is a hydrolase activity; is a catalytic activity, acting on a protein
Child terms with annotated genes: endopeptidase activity (6); cysteine-type peptidase activity (8); metallopeptidase activity (2); exopeptidase activity (1); ubiquitin-like protein peptidase activity (1)
